# ELF1 (E74 like ETS transcription factor 1)

Organism: Homo sapiens
Source: TransmiR v3, ChIP-seq

Level 1: binding at a predicted promoter (318):
hsa-mir-1538, hsa-mir-4638, hsa-mir-4505, hsa-mir-4650-2, hsa-mir-3180-2, hsa-mir-5684, hsa-mir-146b, hsa-mir-3664, hsa-mir-7850, hsa-mir-9902-1, hsa-mir-8076, hsa-mir-6744, hsa-mir-5188, hsa-mir-190a, hsa-mir-4716, hsa-mir-4508, hsa-mir-2115, hsa-mir-3188, hsa-mir-642a, hsa-mir-9718, hsa-mir-181c, hsa-mir-4322, hsa-mir-6501, hsa-mir-1244-1, hsa-mir-608,
hsa-mir-3919, hsa-mir-6756, hsa-mir-24-1, hsa-mir-4667, hsa-mir-4536-1, hsa-mir-24-2, hsa-mir-1301, hsa-mir-4726, hsa-mir-6859-2, hsa-mir-6860, hsa-mir-6511a-2, hsa-mir-4669, hsa-mir-4477b, hsa-mir-2355, hsa-mir-7703, hsa-mir-3135a, hsa-mir-101-1, hsa-mir-3908, hsa-mir-142, hsa-mir-1302-3, hsa-mir-4703, hsa-mir-4795, hsa-mir-4420, hsa-mir-5680, hsa-mir-27a,
hsa-mir-10394, hsa-mir-9898, hsa-mir-885, hsa-mir-6886, hsa-mir-1302-2, hsa-mir-6081, hsa-mir-4697, hsa-mir-615, hsa-mir-4767, hsa-mir-4752, hsa-mir-6863, hsa-mir-8057, hsa-mir-6835, hsa-mir-5696, hsa-mir-4257, hsa-mir-1199, hsa-mir-199b, hsa-mir-2467, hsa-mir-4441, hsa-mir-7856, hsa-mir-151b, hsa-mir-548h-2, hsa-mir-7-3, hsa-mir-4793, hsa-mir-1302-10,
hsa-mir-4645, hsa-mir-3678, hsa-mir-181d, hsa-mir-583, hsa-mir-4741, hsa-mir-5693, hsa-mir-4425, hsa-mir-3180-4, hsa-mir-3648-1, hsa-mir-3675, hsa-mir-4733, hsa-mir-339, hsa-mir-4802, hsa-mir-3180-1, hsa-mir-4466, hsa-mir-8089, hsa-mir-3619, hsa-mir-12119, hsa-mir-548o, hsa-mir-548f-3, hsa-mir-4757, hsa-mir-1184-1, hsa-mir-10397, hsa-mir-6090, hsa-mir-548p,
hsa-mir-22, hsa-mir-4641, hsa-mir-144, hsa-mir-1184-3, hsa-mir-326, hsa-mir-4731, hsa-mir-3132, hsa-mir-4440, hsa-mir-6073, hsa-mir-12129, hsa-mir-5087, hsa-mir-3913-2, hsa-mir-4477a, hsa-mir-4746, hsa-mir-33a, hsa-mir-7854, hsa-mir-6782, hsa-mir-6529, hsa-mir-6770-2, hsa-mir-1258, hsa-mir-12115, hsa-mir-718, hsa-mir-4797, hsa-mir-6811, hsa-mir-3648-2,
hsa-mir-12121, hsa-mir-4674, hsa-mir-6080, hsa-mir-124-3, hsa-mir-141, hsa-mir-6773, hsa-mir-7-1, hsa-mir-4665, hsa-mir-6515, hsa-mir-10401, hsa-mir-3186, hsa-mir-6784, hsa-mir-3975, hsa-mir-7114, hsa-mir-27b, hsa-mir-10400, hsa-mir-7112, hsa-mir-3134, hsa-mir-4754, hsa-mir-8059, hsa-mir-5703, hsa-mir-429, hsa-mir-3912, hsa-mir-5088, hsa-mir-8082,
hsa-mir-3925, hsa-mir-4640, hsa-mir-3180-5, hsa-mir-3185, hsa-mir-711, hsa-mir-6719, hsa-mir-4513, hsa-mir-663a, hsa-mir-8485, hsa-mir-4323, hsa-mir-938, hsa-mir-651, hsa-mir-1470, hsa-mir-3202-1, hsa-mir-12128, hsa-mir-3180-3, hsa-mir-7845, hsa-mir-4736, hsa-mir-9983, hsa-mir-5008, hsa-mir-568, hsa-mir-3688-2, hsa-mir-3928, hsa-mir-4794, hsa-mir-320b-1,
hsa-mir-6132, hsa-mir-1180, hsa-mir-3921, hsa-mir-6829, hsa-mir-4304, hsa-mir-4672, hsa-mir-505, hsa-mir-4710, hsa-mir-4284, hsa-mir-9986, hsa-mir-4714, hsa-mir-4728, hsa-mir-92b, hsa-mir-3714, hsa-mir-197, hsa-mir-1179, hsa-mir-5191, hsa-mir-670, hsa-mir-4678, hsa-mir-378h, hsa-mir-1206, hsa-mir-4442, hsa-mir-4687, hsa-mir-6724-3, hsa-mir-2110,
hsa-mir-6757, hsa-mir-584, hsa-mir-4530, hsa-mir-5571, hsa-mir-9-2, hsa-mir-3148, hsa-mir-3124, hsa-mir-1207, hsa-mir-200a, hsa-mir-5093, hsa-mir-6077, hsa-mir-10393, hsa-mir-10395, hsa-mir-3195, hsa-mir-548al, hsa-mir-128-1, hsa-mir-23a, hsa-mir-12136, hsa-mir-12122, hsa-mir-3193, hsa-mir-1184-2, hsa-mir-3159, hsa-mir-606, hsa-mir-451a, hsa-mir-8065,
hsa-mir-6724-1, hsa-mir-1843, hsa-mir-6504, hsa-mir-9903, hsa-mir-1302-8, hsa-mir-3190, hsa-mir-548f-1, hsa-mir-1231, hsa-mir-3913-1, hsa-mir-5787, hsa-mir-12126, hsa-mir-760, hsa-mir-4683, hsa-mir-6716, hsa-mir-10398, hsa-mir-4452, hsa-mir-6089-1, hsa-mir-10399, hsa-mir-1302-9, hsa-mir-5004, hsa-mir-1234, hsa-mir-4503, hsa-mir-12127, hsa-mir-10523, hsa-mir-4724,
hsa-mir-219a-1, hsa-mir-5584, hsa-mir-3155b, hsa-mir-4520-2, hsa-mir-12130, hsa-mir-132, hsa-mir-200b, hsa-mir-4316, hsa-mir-4734, hsa-mir-3143, hsa-mir-4659b, hsa-mir-2861, hsa-mir-604, hsa-mir-1293, hsa-mir-129-2, hsa-mir-4737, hsa-mir-3150b, hsa-mir-1285-2, hsa-mir-3139, hsa-mir-4660, hsa-mir-6796, hsa-mir-212, hsa-mir-23b, hsa-mir-7706, hsa-mir-6737,
hsa-mir-10392, hsa-mir-6730, hsa-mir-1205, hsa-mir-572, hsa-mir-564, hsa-mir-6787, hsa-mir-1225, hsa-mir-7846, hsa-mir-4536-2, hsa-mir-661, hsa-mir-3198-2, hsa-mir-7-2, hsa-mir-596, hsa-mir-3183, hsa-mir-4732, hsa-mir-6883, hsa-mir-6129, hsa-mir-4747, hsa-mir-4514, hsa-mir-492, hsa-mir-152, hsa-mir-1243, hsa-mir-4486, hsa-mir-6880, hsa-mir-9-3,
hsa-mir-4308, hsa-mir-3960, hsa-mir-12114, hsa-mir-5692c-2, hsa-mir-3154, hsa-mir-9851, hsa-mir-10396a, hsa-mir-5698, hsa-mir-3671, hsa-mir-12132, hsa-mir-200c, hsa-mir-602, hsa-mir-6800, hsa-mir-4256, hsa-mir-335, hsa-mir-5688, hsa-mir-563, hsa-mir-3184

Level 2: binding at a promoter supported by high-throughput data (637):
hsa-mir-4654 hsa-mir-6165 hsa-mir-7851 hsa-mir-939 hsa-mir-1203 hsa-mir-1825 hsa-let-7i hsa-mir-6762 hsa-mir-4485 hsa-mir-6728 hsa-mir-7107 hsa-mir-98 hsa-mir-3658 hsa-mir-4804 hsa-mir-1285-1 hsa-mir-625 hsa-mir-6124 hsa-mir-6797 hsa-mir-6857 hsa-mir-7847 hsa-mir-4774 hsa-mir-4511 hsa-let-7f-2 hsa-mir-548k hsa-mir-4633
hsa-mir-5695 hsa-mir-548ag-2 hsa-mir-6742 hsa-mir-659 hsa-mir-15a hsa-mir-598 hsa-mir-8055 hsa-mir-6747 hsa-mir-3941 hsa-mir-3910-2 hsa-mir-3128 hsa-mir-1302-5 hsa-mir-6075 hsa-mir-3179-1 hsa-mir-4730 hsa-mir-6749 hsa-mir-4632 hsa-mir-4786 hsa-mir-3151 hsa-mir-6865 hsa-mir-378d-2 hsa-mir-4748 hsa-mir-3130-2 hsa-mir-4446 hsa-mir-1306
hsa-mir-185 hsa-mir-637 hsa-mir-6789 hsa-mir-6810 hsa-mir-3192 hsa-mir-765 hsa-mir-1908 hsa-mir-5189 hsa-mir-6770-1 hsa-mir-571 hsa-mir-3176 hsa-mir-877 hsa-mir-4296 hsa-mir-4721 hsa-mir-4512 hsa-mir-4533 hsa-mir-5192 hsa-mir-1276 hsa-mir-3140 hsa-mir-3115 hsa-mir-6759 hsa-mir-628 hsa-mir-5089 hsa-mir-320b-2 hsa-mir-4720
hsa-mir-3142 hsa-mir-579 hsa-mir-8064 hsa-mir-1915 hsa-mir-8072 hsa-mir-6505 hsa-mir-4647 hsa-mir-6133 hsa-mir-6853 hsa-mir-941-1 hsa-mir-3158-1 hsa-mir-7843 hsa-mir-6769a hsa-mir-1304 hsa-mir-4743 hsa-mir-616 hsa-mir-5588 hsa-mir-6511b-2 hsa-mir-4755 hsa-mir-6875 hsa-let-7g hsa-mir-4498 hsa-mir-664b hsa-mir-6889 hsa-mir-320a
hsa-mir-621 hsa-mir-1233-1 hsa-mir-635 hsa-mir-558 hsa-mir-6812 hsa-mir-4771-2 hsa-mir-4436b-2 hsa-mir-3171 hsa-mir-4761 hsa-mir-6786 hsa-mir-3163 hsa-mir-4744 hsa-mir-638 hsa-mir-3197 hsa-mir-3146 hsa-mir-553 hsa-mir-6804 hsa-mir-4496 hsa-mir-1204 hsa-mir-6776 hsa-mir-4263 hsa-mir-586 hsa-mir-3652 hsa-mir-6750 hsa-mir-210
hsa-mir-1296 hsa-mir-7161 hsa-mir-135b hsa-mir-6514 hsa-mir-4467 hsa-mir-648 hsa-mir-6733 hsa-mir-4438 hsa-mir-5001 hsa-mir-1290 hsa-mir-4657 hsa-mir-640 hsa-mir-4525 hsa-mir-4642 hsa-mir-330 hsa-mir-4781 hsa-mir-6850 hsa-mir-623 hsa-mir-6752 hsa-mir-580 hsa-mir-3607 hsa-mir-3116-1 hsa-mir-6734 hsa-mir-96 hsa-mir-345
hsa-mir-3618 hsa-mir-454 hsa-mir-6834 hsa-mir-6740 hsa-mir-3605 hsa-mir-762 hsa-mir-301b hsa-mir-1266 hsa-mir-1273h hsa-mir-25 hsa-mir-3162 hsa-mir-126 hsa-mir-6869 hsa-mir-4258 hsa-mir-6861 hsa-mir-548a-3 hsa-mir-6793 hsa-mir-6881 hsa-mir-1287 hsa-mir-607 hsa-mir-1183 hsa-mir-588 hsa-mir-148b hsa-mir-103a-2 hsa-mir-378g
hsa-mir-6870 hsa-mir-3655 hsa-mir-550a-1 hsa-mir-6779 hsa-mir-6775 hsa-mir-6878 hsa-mir-20a hsa-mir-8063 hsa-mir-6864 hsa-mir-4803 hsa-mir-6882 hsa-mir-6873 hsa-mir-624 hsa-mir-365b hsa-mir-548j hsa-mir-4685 hsa-mir-1181 hsa-mir-761 hsa-mir-4646 hsa-mir-943 hsa-mir-6070 hsa-mir-4523 hsa-let-7a-3 hsa-mir-5697 hsa-mir-1539
hsa-mir-101-2 hsa-mir-3127 hsa-mir-6890 hsa-mir-3120 hsa-mir-378a hsa-mir-378e hsa-mir-5690 hsa-mir-3692 hsa-mir-6837 hsa-mir-6819 hsa-mir-3122 hsa-mir-6739 hsa-mir-1237 hsa-mir-7106 hsa-mir-4658 hsa-mir-4782 hsa-mir-632 hsa-mir-3177 hsa-mir-548s hsa-mir-4673 hsa-mir-6745 hsa-mir-6851 hsa-mir-6803 hsa-mir-3679 hsa-mir-576
hsa-mir-766 hsa-mir-4700 hsa-mir-6512 hsa-mir-6813 hsa-mir-6825 hsa-mir-6802 hsa-mir-6726 hsa-mir-940 hsa-mir-769 hsa-mir-589 hsa-mir-3922 hsa-mir-6842 hsa-mir-499a hsa-mir-4769 hsa-mir-4459 hsa-mir-646 hsa-mir-6506 hsa-mir-192 hsa-mir-4784 hsa-mir-4435-1 hsa-mir-6862-2 hsa-mir-1291 hsa-mir-7976 hsa-mir-548ar hsa-mir-8086
hsa-mir-3165 hsa-mir-6729 hsa-mir-634 hsa-mir-6848 hsa-mir-4439 hsa-mir-6791 hsa-mir-4479 hsa-mir-619 hsa-mir-4295 hsa-mir-3150a hsa-mir-6741 hsa-mir-3615 hsa-mir-3160-1 hsa-mir-548aa-2 hsa-mir-186 hsa-mir-6780b hsa-mir-548b hsa-mir-103a-1 hsa-mir-6832 hsa-mir-3680-2 hsa-mir-1255b-2 hsa-mir-4775 hsa-mir-5091 hsa-mir-941-5 hsa-mir-1226
hsa-mir-933 hsa-mir-6859-1 hsa-mir-4449 hsa-mir-95 hsa-mir-6125 hsa-mir-600 hsa-mir-548aw hsa-mir-140 hsa-mir-6783 hsa-mir-4668 hsa-mir-3614 hsa-mir-4469 hsa-mir-555 hsa-mir-3680-1 hsa-mir-92a-1 hsa-mir-582 hsa-mir-4796 hsa-mir-4729 hsa-mir-548v hsa-let-7d hsa-mir-937 hsa-mir-19a hsa-mir-6770-3 hsa-mir-4690 hsa-mir-6840
hsa-mir-8085 hsa-mir-3153 hsa-mir-4435-2 hsa-mir-4651 hsa-mir-1255a hsa-mir-6833 hsa-mir-590 hsa-mir-1284 hsa-mir-16-1 hsa-mir-548ac hsa-mir-29b-2 hsa-mir-4681 hsa-mir-6738 hsa-mir-1273d hsa-mir-3656 hsa-mir-3137 hsa-mir-1292 hsa-mir-7974 hsa-mir-320e hsa-mir-5706 hsa-mir-550a-3 hsa-mir-4762 hsa-mir-182 hsa-mir-4635 hsa-mir-6820
hsa-mir-4453 hsa-mir-6818 hsa-mir-1914 hsa-mir-6508 hsa-mir-4639 hsa-mir-4763 hsa-mir-643 hsa-mir-6768 hsa-mir-1227 hsa-mir-7848 hsa-mir-484 hsa-mir-922 hsa-mir-562 hsa-mir-3610 hsa-mir-6766 hsa-mir-601 hsa-mir-340 hsa-mir-6849 hsa-mir-591 hsa-mir-1909 hsa-mir-3621 hsa-mir-8077 hsa-mir-4742 hsa-mir-4434 hsa-mir-3609
hsa-mir-5581 hsa-mir-29c hsa-mir-6874 hsa-mir-6516 hsa-mir-30e hsa-mir-6763 hsa-mir-4709 hsa-mir-6855 hsa-mir-1976 hsa-mir-6511a-1 hsa-mir-4663 hsa-mir-6866 hsa-mir-4518 hsa-mir-6836 hsa-mir-5094 hsa-mir-548d-1 hsa-mir-6888 hsa-mir-3199-2 hsa-mir-6799 hsa-mir-652 hsa-mir-183 hsa-mir-611 hsa-mir-6079 hsa-mir-4659a hsa-mir-32
hsa-mir-6862-1 hsa-mir-581 hsa-mir-5009 hsa-mir-1271 hsa-mir-1178 hsa-mir-6822 hsa-mir-4738 hsa-mir-4758 hsa-mir-544b hsa-mir-4753 hsa-mir-1322 hsa-mir-4504 hsa-mir-7108 hsa-mir-3194 hsa-mir-3939 hsa-mir-3657 hsa-mir-593 hsa-mir-6892 hsa-mir-7150 hsa-mir-3940 hsa-mir-6751 hsa-mir-3181 hsa-mir-196a-1 hsa-mir-1254-1 hsa-mir-6513
hsa-mir-4749 hsa-mir-6806 hsa-mir-4707 hsa-mir-1233-2 hsa-mir-5006 hsa-mir-6735 hsa-mir-1537 hsa-mir-342 hsa-mir-3936 hsa-mir-6743 hsa-mir-548e hsa-mir-548c hsa-mir-2909 hsa-mir-6753 hsa-mir-4745 hsa-mir-3926-1 hsa-mir-4315-2 hsa-mir-1238 hsa-mir-647 hsa-mir-609 hsa-mir-1182 hsa-mir-5194 hsa-mir-671 hsa-mir-4519 hsa-mir-636
hsa-mir-6885 hsa-mir-6748 hsa-mir-4765 hsa-mir-3662 hsa-mir-4517 hsa-mir-30d hsa-mir-4677 hsa-mir-3155a hsa-mir-566 hsa-mir-4750 hsa-mir-491 hsa-mir-3179-4 hsa-mir-6826 hsa-mir-4799 hsa-mir-941-4 hsa-mir-6871 hsa-mir-4999 hsa-mir-4756 hsa-mir-6731 hsa-mir-630 hsa-mir-106b hsa-mir-4427 hsa-mir-6798 hsa-mir-6771 hsa-mir-3917
hsa-mir-4680 hsa-mir-4764 hsa-mir-1248 hsa-mir-4723 hsa-mir-6893 hsa-mir-6767 hsa-mir-6502 hsa-mir-6884 hsa-mir-1278 hsa-mir-6736 hsa-mir-6785 hsa-mir-4727 hsa-mir-5689 hsa-mir-6831 hsa-mir-6854 hsa-mir-486-1 hsa-mir-6772 hsa-mir-6754 hsa-mir-6859-3 hsa-mir-193a hsa-mir-3173 hsa-mir-4779 hsa-mir-301a hsa-mir-4326 hsa-mir-3164
hsa-mir-5587 hsa-mir-2278 hsa-mir-6838 hsa-mir-7109 hsa-mir-8066 hsa-mir-6509 hsa-mir-191 hsa-mir-3978 hsa-mir-5090 hsa-mir-4499 hsa-mir-26b hsa-mir-4489 hsa-mir-6821 hsa-mir-3136 hsa-mir-6868 hsa-mir-627 hsa-mir-6856 hsa-mir-4648 hsa-mir-6781 hsa-mir-548u hsa-mir-5047 hsa-mir-1294 hsa-mir-324 hsa-mir-130b hsa-mir-6847
hsa-mir-548t hsa-mir-664a hsa-mir-4306 hsa-mir-7705 hsa-mir-4534 hsa-mir-6764 hsa-mir-5000 hsa-mir-554 hsa-mir-6805 hsa-mir-548bb hsa-let-7b hsa-mir-4292 hsa-mir-19b-1 hsa-mir-3064 hsa-mir-3942 hsa-mir-30b hsa-mir-6839 hsa-mir-3121 hsa-mir-8075 hsa-mir-425 hsa-mir-4644 hsa-mir-1913 hsa-mir-6808 hsa-mir-3613 hsa-mir-1200
hsa-mir-4315-1 hsa-mir-6895 hsa-mir-6721 hsa-mir-641 hsa-mir-1229 hsa-mir-3157 hsa-mir-6879 hsa-mir-626 hsa-mir-6852 hsa-mir-1302-4 hsa-mir-6727 hsa-mir-4800 hsa-mir-107 hsa-mir-1273c hsa-mir-6732 hsa-mir-4688 hsa-let-7f-1 hsa-mir-6876 hsa-mir-3611 hsa-mir-4506 hsa-mir-4766 hsa-mir-1307 hsa-mir-5585 hsa-mir-7110 hsa-mir-4422
hsa-mir-423 hsa-mir-3916 hsa-mir-3667 hsa-mir-155 hsa-mir-744 hsa-mir-6801 hsa-mir-30c-1 hsa-mir-941-3 hsa-let-7a-1 hsa-mir-4725 hsa-mir-1236 hsa-mir-4695 hsa-mir-4480 hsa-mir-551a hsa-mir-5193 hsa-mir-5190 hsa-mir-4676 hsa-mir-2277 hsa-mir-4448 hsa-mir-1256 hsa-mir-597 hsa-mir-4312 hsa-mir-4664 hsa-mir-1281 hsa-mir-3691
hsa-mir-18a hsa-mir-941-2 hsa-mir-6755 hsa-mir-7111 hsa-mir-4444-1 hsa-mir-6844 hsa-mir-6084 hsa-mir-6877 hsa-mir-1288 hsa-mir-4470 hsa-mir-6790 hsa-mir-6894 hsa-mir-4655 hsa-mir-550a-2 hsa-mir-3138 hsa-mir-658 hsa-mir-3620 hsa-mir-1277 hsa-mir-942 hsa-mir-361 hsa-mir-548o-2 hsa-mir-644a hsa-mir-6807 hsa-mir-1302-11 hsa-mir-6758
hsa-mir-4515 hsa-mir-3646 hsa-mir-17 hsa-mir-4706 hsa-mir-569 hsa-mir-3944 hsa-mir-6769b hsa-mir-5003 hsa-mir-548l hsa-mir-4777 hsa-mir-28 hsa-mir-3198-1 hsa-mir-5096 hsa-mir-4522 hsa-mir-4482 hsa-mir-4457 hsa-mir-4445 hsa-mir-3654 hsa-mir-556 hsa-mir-194-2 hsa-mir-6824 hsa-mir-3677 hsa-mir-548as hsa-mir-151a hsa-mir-6816
hsa-mir-4526 hsa-mir-612 hsa-mir-3684 hsa-mir-5692b hsa-mir-6511b-1 hsa-mir-199a-1 hsa-mir-3651 hsa-mir-26a-2 hsa-mir-3653 hsa-mir-146a hsa-mir-21 hsa-mir-93
